Panel: Interstitial Lung Disease
Organism: Homo sapiens
Source: PanelApp Australia gene panels (green: diagnostic grade; amber: borderline; red: low evidence)
This panel was used by chILDRANZ, the Australian Genomics Childhood Interstitial Lung Disease Flagship study, PMID: 36085161. With thanks to Dr Suzanna Lindsey-Temple for the development and curation of this panel.
Parent terms: is a Respiratory disorders

Genes on the panel (76):
- ABCA3 (ATP binding cassette subfamily A member 3): green, (biallelic; Surfactant metabolism dysfunction, pulmonary, 3, MIM# 610921) PMID:15044640 PMID:27516224
- ACVRL1 (activin A receptor like type 1): green, (monoallelic; Telangiectasia, hereditary hemorrhagic, type 2 MIM#600376; Childhood Pulmonary Arterial Hypertension) PMID:22632830 PMID:27587546
- AP3B1 (adaptor related protein complex 3 subunit beta 1): green, (biallelic; MIM# 603401; Hermansky Pudlak syndrome (HPS2)) PMID:10024875 PMID:11809908
- ASCL1 (achaete-scute family bHLH transcription factor 1): amber, (monoallelic; Central hypoventilation syndrome, congenital, MIM# 209880) PMID:14532329
- BMPR1B (bone morphogenetic protein receptor type 1B): red, (monoallelic; Childhood pulmonary arterial hypertension) PMID:22374147 PMID:28768485
- BMPR2 (bone morphogenetic protein receptor type 2): green, (monoallelic; Pulmonary hypertension, familial primary, 1, with or without HHT MIM#178600; Pulmonary hypertension, primary, fenfluramine or dexfenfluramine-associated MIM#178) PMID:27587546 PMID:24355637
- CARD11 (caspase recruitment domain family member 11): red, (monoallelic; Immunodeficiency 11B with atopic dermatitis, MIM#	617638; HIES (Job syndrome)) PMID:28628108 PMID:28826773
- CAV1 (caveolin 1): green, (monoallelic; Pulmonary hypertension, primary, 3, MIM#	615343; Lipodystrophy, familial partial, type 7, MIM#	606721) PMID:27717241 PMID:22474227
- CCBE1 (collagen and calcium binding EGF domains 1): green, (biallelic; Hennekam Syndrome, MIM#235510) PMID:25925991 PMID:26686525
- CCDC39 (coiled-coil domain 39 molecular ruler complex subunit): green, (biallelic; Ciliary dyskinesia, primary, 14, MIM# 613807) PMID:21131972 PMID:23255504
- CCDC40 (coiled-coil domain 40 molecular ruler complex subunit): green, (biallelic; Ciliary dyskinesia, primary, 15, MIM#613808) PMID:21131974 PMID:23255504
- CFTR (CF transmembrane conductance regulator): green, (biallelic; Cystic fibrosis, MIM# 219700)
- COPA (coat protein complex I subunit alpha): green, (monoallelic; Autoimmune interstitial lung, joint, and kidney disease, MIM#	616414) PMID:27048656 PMID:30385646
- CSF2RA (colony stimulating factor 2 receptor subunit alpha): green, (biallelic; Surfactant metabolism dysfunction, pulmonary, 4, MIM#	300770) PMID:20622029 PMID:25425184
- CSF2RB (colony stimulating factor 2 receptor subunit beta): amber, (biallelic; Surfactant metabolism dysfunction, pulmonary, 5, MIM#614370) PMID:21205713 PMID:27514590
- DNAAF1 (dynein axonemal assembly factor 1): green, (biallelic; Ciliary dyskinesia, primary, 13, MIM# 613193) PMID:19944400 PMID:19944405
- DNAAF2 (dynein axonemal assembly factor 2): green, (biallelic; Ciliary dyskinesia, primary, 10, MIM# 612518) PMID:19052621 PMID:32638265
- DNAAF3 (dynein axonemal assembly factor 3): green, (biallelic; Ciliary dyskinesia, primary, 2, MIM# 606763) PMID:22387996 PMID:32622824
- DNAAF6 (dynein axonemal assembly factor 6): green, (x-linked; Ciliary dyskinesia, primary, 36, X-linked, MIM#	300991) PMID:28176794 PMID:28041644
- DNAH11 (dynein axonemal heavy chain 11): green, (biallelic; Ciliary dyskinesia, primary, 7, with or without situs inversus, MIM#611884) PMID:12142464 PMID:18022865
- DNAH5 (dynein axonemal heavy chain 5): green, (biallelic; Ciliary dyskinesia, primary, 3, with or without situs inversus (MIM #608644)) PMID:16627867 PMID:33242470
- DNAI1 (dynein axonemal intermediate chain 1): green, (biallelic; Ciliary dyskinesia, primary, 1, with or without situs inversus, MIM# 244400) PMID:10577904 PMID:11231901
- DNAI2 (dynein axonemal intermediate chain 2): green, (biallelic; Ciliary dyskinesia, primary, 9, with or without situs inversus, MIM# 612444) PMID:18950741 PMID:23261302
- DNAL1 (dynein axonemal light chain 1): amber, (biallelic; Ciliary dyskinesia, primary, 16, MIM# 614017) PMID:21496787
- DOCK8 (dedicator of cytokinesis 8): green, (biallelic; Hyper-IgE recurrent infection syndrome, autosomal recessive, MIM#	243700; Childhood bronchiectasis) PMID:25627830 PMID:25724123
- EDN3 (endothelin 3): red, (monoallelic; Central hypoventilation syndrome, congenital, MIM# 209880) PMID:8696331
- EFEMP2 (EGF-like fibulin extracellular matrix protein 2): green, (biallelic; Autosomal recessive cutis laxa type 1B (ARCL1B), MIM# 614437) PMID:30140196 PMID:23532871
- ELN (elastin): green, (monoallelic; Cutis laxa, autosomal dominant, MIM#	123700) PMID:29501665 PMID:15381555
- ENG (endoglin): green, (monoallelic; Telangiectasia, hereditary hemorrhagic, type 1 MIM#187300; Pulmonary arterial hypertension) PMID:30336550 PMID:27587546
- FAT4 (FAT atypical cadherin 4): green, (biallelic; Hennekam Syndrome, MIM# 235510; childhood pulmonary lymphangiectasia) PMID:24913602 PMID:14564208
- FBLN5 (fibulin 5): green, (biallelic; Cutis laxa, autosomal recessive, type IA, MIM#	219100; childhood-onset emphysema) PMID:11805835 PMID:30640789
- FBN1 (fibrillin 1): green, (monoallelic; Marfan syndrome, MIM#	154700; Neonatal Marfan Syndrome - respiratory distress of the newborn/ pulmonary emphysema/ pneumothoraces.) PMID:31238364 PMID:27138491
- FGF10 (fibroblast growth factor 10): green, (monoallelic; LADD syndrome, MIM#	149730; pulmonary hypoplasia) PMID:30639323 PMID:30429870
- FGFR2 (fibroblast growth factor receptor 2): amber, (biallelic; Ectrodactyly, pulmonary acinar dysplasia) PMID:27323706
- FLNA (filamin A): green, (x-linked; Interstitial lung disease) PMID:30547349
- FOXC2 (forkhead box C2): amber, (monoallelic; Lymphedema-distichiasis syndrome with renal disease and diabetes mellitus	153400; infant pulmonary lymphangiectasia) PMID:21918810 PMID:25252123
- FOXF1 (forkhead box F1): green, (monoallelic; Alveolar capillary dysplasia with misalignment of pulmonary veins, MIM# 265380) PMID:23505205 PMID:27071622
- FOXP1 (forkhead box P1): red, (monoallelic; Hypotonia, developmental delay, atrial septal defect - neuroendocrine hyperplasia of infancy (NEHI)) PMID:28884888
- GATA2 (GATA binding protein 2): green, (monoallelic; Immunodeficiency 21, MIM# 614172; MONDO:0042982) PMID:21670465 PMID:21242295
- GDNF (glial cell derived neurotrophic factor): red, (monoallelic; Central hypoventilation syndrome, MIM# 209880)
- HPS1 (HPS1 biogenesis of lysosomal organelles complex 3 subunit 1): green, (biallelic; Hermansky-Pudlak syndrome 1, MIM#	203300; Childhood pulmonary fibrosis) PMID:9787100 PMID:25379352
- HPS4 (HPS4 biogenesis of lysosomal organelles complex 3 subunit 2): green, (biallelic; Hermansky-Pudlak syndrome 4, MIM#	614073; Childhood pulmonary fibrosis) PMID:15108212 PMID:12664304
- HPS6 (HPS6 biogenesis of lysosomal organelles complex 2 subunit 3): red, (biallelic; Hermansky-Pudlak syndrome 6, MIM#	614075)
- HRAS (HRas proto-oncogene, GTPase): green, (monoallelic; Costello syndrome	218040; chILD, pulmonary arterial hypertension) PMID:18039947 PMID:18978662
- ITGA3 (integrin subunit alpha 3): green, (biallelic; Interstitial lung disease, nephrotic syndrome, and epidermolysis bullosa, congenital, MIM# 614748) PMID:22512483 PMID:25810266
- KCNK3 (potassium two pore domain channel subfamily K member 3): amber, (both monoallelic and biallelic (but biallelic mutations cause a more severe disease form); Pulmonary hypertension, primary, 4 MIM#615344) PMID:23883380 PMID:27649371
- LRBA (LPS responsive beige-like anchor protein): green, (biallelic; Immunodeficiency, common variable, 8, with autoimmunity, MIM#	614700; Immunodysregulation polyendocrinopathy enteropathy X-linked (IPEX) -like) PMID:25468195 PMID:30479781
- LTBP4 (latent transforming growth factor beta binding protein 4): green, (biallelic; Cutis laxa, autosomal recessive, type IC, MIM#	613177; Urban-Rifkin-Davis Syndrome   cutis laxa) PMID:22829427 PMID:19836010
- MARS1 (methionyl-tRNA synthetase 1): green, (biallelic; Interstitial lung and liver disease, MIM#615486) PMID:24103465 PMID:25913036
- NF1 (neurofibromin 1): green, (monoallelic; Neurofibromatosis, type 1, MIM# 162200; Diffuse interstitial lung disease) PMID:33446201 PMID:32742882
- NKX2-1 (NK2 homeobox 1): green, (monoallelic; Choreoathetosis, hypothyroidism, and neonatal respiratory distress, MIM# 610978) PMID:23911641 PMID:11854319
- NME8 (NME/NM23 family member 8): red, (biallelic; Ciliary dyskinesia, primary, 6 MIM#610852) PMID:17360648
- OAS1 (2'-5'-oligoadenylate synthetase 1): green, (monoallelic; Autoinflammatory immunodeficiency; infantile-onset pulmonary alveolar proteinosis) PMID:34145065 PMID:29455859
- PGM3 (phosphoglucomutase 3): amber, (biallelic; Immunodeficiency 23, MIM#	615816; HIES (Job syndrome)) PMID:24698316 PMID:24589341
- PHOX2B (paired like homeobox 2B): green, (monoallelic; Central hypoventilation syndrome, congenital, with or without Hirschsprung disease, MIM# 209880) PMID:20301600
- RET (ret proto-oncogene): red, (monoallelic; Central hypoventilation syndrome, congenital, MIM#209880) PMID:18438890 PMID:16443855
- RPGR (retinitis pigmentosa GTPase regulator): green, (x-linked; Retinitis pigmentosa, X-linked, and sinorespiratory infections, with or without deafness, MIM# 300455) PMID:10094550 PMID:12920075
- RSPH1 (radial spoke head component 1): green, (biallelic; Ciliary dyskinesia, primary, 24 (MIM#615481)) PMID:23993197 PMID:24518672
- RSPH4A (radial spoke head component 4A): green, (biallelic; Ciliary dyskinesia, primary, 11 (MIM#612649)) PMID:25789548 PMID:22448264
- RSPH9 (radial spoke head component 9): green, (biallelic; Ciliary dyskinesia, primary, 12 (MIM#612650)) PMID:25789548 PMID:31285900
- SCNN1A (sodium channel epithelial 1 subunit alpha): amber, (monoallelic; Bronchiectasis with or without elevated sweat chloride 2, MIM# 613021; MONDO:0013087) PMID:22207244 PMID:19017867
- SCNN1B (sodium channel epithelial 1 subunit beta): amber, (monoallelic; Bronchiectasis with or without elevated sweat chloride 1 (MIM#211400)) PMID:22207244 PMID:16207733
- SFTPA1 (surfactant protein A1): amber, (both monoallelic and biallelic (but biallelic mutations cause a more severe disease form); Idiopathic pulmonary fibrosis; Interstitial lung disease 1, MIM#	619611) PMID:31601679 PMID:30854216
- SFTPB (surfactant protein B): green, (biallelic; Surfactant metabolism dysfunction, pulmonary, 1, MIM# 265120) PMID:8163685 PMID:8021783
- SFTPC (surfactant protein C): green, (monoallelic; Surfactant metabolism dysfunction, pulmonary, 2, MIM# 610913) PMID:11207353 PMID:11991887
- SLC7A7 (solute carrier family 7 member 7): green, (biallelic; Lysinuric protein intolerance, MIM# 222700; Childhood interstitial lung disease and pulmonary arterial proteinosis) PMID:10080182 PMID:18716612
- SMAD9 (SMAD family member 9): green, (monoallelic; Pulmonary hypertension, primary, 2 MIM#615342) PMID:29844917 PMID:21920918
- SOX18 (SRY-box transcription factor 18): green, (monoallelic; Hypotrichosis-lymphedema-telangiectasia-renal defect syndrome, MIM#	137940) PMID:30549413 PMID:33851505
- STAT1 (signal transducer and activator of transcription 1): green, (monoallelic; Immunodeficiency 31A, mycobacteriosis, autosomal dominant, MIM#	614892; Childhood bronchiectasis) PMID:28427548 PMID:28367431
- STAT3 (signal transducer and activator of transcription 3): green, (monoallelic; Hyper-IgE recurrent infection syndrome MIM# 147060; Autoimmune disease, multisystem, infantile-onset, 1 MIM# 615952) PMID:17881745 PMID:14566054
- STING1 (stimulator of interferon response cGAMP interactor 1): green, (monoallelic; STING-associated vasculopathy, infantile-onset, MIM# 615934) PMID:27613991 PMID:32398023
- STRA6 (signaling receptor and transporter of retinol STRA6): green, (biallelic; Microphthalmia, syndromic 9, MIM# 601186) PMID:17273977 PMID:17503335
- TBX4 (T-box transcription factor 4): green, (both monoallelic and biallelic (but biallelic mutations cause a more severe disease form); Ischiocoxopodopatellar syndrome with or without pulmonary arterial hypertension MIM#147891; Amelia, posterior, with pelvic and pulmonary hypoplasia syndrome, MI) PMID:31761294 PMID:31965066
- TINF2 (TERF1 interacting nuclear factor 2): amber, (monoallelic; Dyskeratosis congenita, autosomal dominant 3, MIM# 613990) PMID:18669893 PMID:21199492
- ZBTB7B (zinc finger and BTB domain containing 7B): amber, (monoallelic; Inborn error of immunity, MONDO:0003778, ZBTB7B-related)
- ZNF341 (zinc finger protein 341): red, (biallelic; Hyper-IgE recurrent infection syndrome 3, autosomal recessive, MIM# 618282; Bronchiectasis) PMID:29907691 PMID:29907690
